# ATF1

Organism: Homo sapiens
Source: Enrichr library BioPlex 2017
Set type: proteins that physically interact with the named protein or belong to its complex
Resource: http://bioplex.hms.harvard.edu/

Genes (13):
- ARHGAP22 (Rho GTPase activating protein 22)
- ARIH1 (ariadne RBR E3 ubiquitin protein ligase 1)
- CACNG2 (calcium voltage-gated channel auxiliary subunit gamma 2)
- CCDC97 (coiled-coil domain containing 97)
- CREBRF (CREB3 regulatory factor)
- CSGALNACT2 (chondroitin sulfate N-acetylgalactosaminyltransferase 2)
- HSPA8 (heat shock protein family A (Hsp70) member 8)
- IDO2 (indoleamine 2,3-dioxygenase 2)
- MIA2 (MIA SH3 domain ER export factor 2)
- NFIL3 (nuclear factor, interleukin 3 regulated)
- TFAP4 (transcription factor AP-4)
- TRPV5 (transient receptor potential cation channel subfamily V member 5)
- TUFT1 (tuftelin 1)
